Organism: Homo sapiens
Source: Harmonizome dataset GO Cellular Component Annotations 2023
Set type: cellular component
Association: gene-cellular component associations from curated gene annotations
Measurement: association by literature curation

Genes (9):
DTNB, IGSF21, LHFPL4, NLGN1, NLGN2, NLGN3, NLGN4X, NLGN4Y, SYT11

Gene set: inhibitory synapse
A synapse in which an action potential in the presynaptic cell reduces the probability of an action potential occurring in the postsynaptic cell. (Gene Ontology, GO_0060077)
Link: http://amigo.geneontology.org/amigo/term/GO:0060077
